# Meningeal Carcinomatosis

Organism: Homo sapiens
Source: DisGeNET, all sources
Class: Neoplastic Process

Score 0.1 to 0.3 (1):
EGFR

Score below 0.1, mostly text-mined (13):
ERBB2, ALK, CSF2, LAMC2, EGF, MET, PTPN6, PVR, CCL16, CDR3, NR0B2, SMUG1, CD274

UMLS: C0220654
